# H3K36me3_Duodenum Smooth Muscle

Organism: Homo sapiens
Source: Harmonizome dataset Roadmap Epigenomics Histone Modification Site Profiles
Set type: histone modification site profile
Association: gene-histone modification site profile associations by modification of histone near gene in cell or tissue
Measurement: histone DNA-binding by ChIP-seq

Genes (73):
- MIR874 (microRNA 874)
- SNORA25 (small nucleolar RNA, H/ACA box 25)
- R3HDM2 (R3H domain containing 2)
- SNORD83A (small nucleolar RNA, C/D box 83A)
- LOC100505716
- MDP1 (magnesium dependent phosphatase 1)
- SCARNA7 (small Cajal body-specific RNA 7)
- SNORA67 (small nucleolar RNA, H/ACA box 67)
- MIR302C (microRNA 302c)
- SNORD116-20 (small nucleolar RNA, C/D box 116-20)
- LOC100130705
- MIR548AA1 (microRNA 548aa-1)
- AGER (advanced glycosylation end-product specific receptor)
- CCDC17 (coiled-coil domain containing 17)
- SNORA10 (small nucleolar RNA, H/ACA box 10)
- ACACB (acetyl-CoA carboxylase beta)
- RPL36AL (ribosomal protein L36a like)
- MRPL50 (mitochondrial ribosomal protein L50)
- SNORA11B (small nucleolar RNA, H/ACA box 11B)
- SNORD58C (small nucleolar RNA, C/D box 58C)
- DENND2A (DENN domain containing 2A)
- MIR302B (microRNA 302b)
- CCDC125 (coiled-coil domain containing 125)
- SNORD42A (small nucleolar RNA, C/D box 42A)
- MIR4315-2 (microRNA 4315-2)
- SNORD33 (small nucleolar RNA, C/D box 33)
- CYCSP52 (CYCS pseudogene 52)
- SNORA58 (small nucleolar RNA, H/ACA box 58)
- MGAT2 (alpha-1,6-mannosyl-glycoprotein 2-beta-N-acetylglucosaminyltransferase)
- MIR647 (microRNA 647)
- GSKIP (GSK3B interacting protein)
- PIK3C2B (phosphatidylinositol-4-phosphate 3-kinase catalytic subunit type 2 beta)
- SNORD105B (small nucleolar RNA, C/D box 105B)
- MIR4701 (microRNA 4701)
- SNORD88B (small nucleolar RNA, C/D box 88B)
- SNORD11B (small nucleolar RNA, C/D box 11B)
- NBPF10 (NBPF member 10)
- LOC100129034 (uncharacterized LOC100129034)
- LINC00852 (long independently transcribed non-coding RNA 852)
- TAS2R4 (taste 2 receptor member 4)
- JTB (jumping translocation breakpoint)
- SNORD97 (small nucleolar RNA, C/D box 97)
- MIR4685 (microRNA 4685)
- SNORD15B (small nucleolar RNA, C/D box 15B)
- MIR671 (microRNA 671)
- MIR4315-1 (microRNA 4315-1)
- ZNF189 (zinc finger protein 189)
- SNORA70B (small nucleolar RNA, H/ACA box 70B)
- MIR4753 (microRNA 4753)
- MIR3122 (microRNA 3122)
- SNORD87 (small nucleolar RNA, C/D box 87)
- PRSS53 (serine protease 53)
- SNORD53 (small nucleolar RNA, C/D box 53)
- SNORD66 (small nucleolar RNA, C/D box 66)
- ZNHIT2 (zinc finger HIT-type containing 2)
- SNORA70 (small nucleolar RNA, H/ACA box 70)
- SNORD124 (small nucleolar RNA, C/D box 124)
- TSSK4 (testis specific serine kinase 4)
- SNORD34 (small nucleolar RNA, C/D box 34)
- MIR5047 (microRNA 5047)
- MIR4653 (microRNA 4653)
- SNORD35A (small nucleolar RNA, C/D box 35A)
- SF3B4 (splicing factor 3b subunit 4)
- RPL13P5 (ribosomal protein L13 pseudogene 5)
- MIR4672 (microRNA 4672)
- SNORD22 (small nucleolar RNA, C/D box 22)
- MIR1236 (microRNA 1236)
- ABCF3 (ATP binding cassette subfamily F member 3)
- MIR378E (microRNA 378e)
- MIR380 (microRNA 380)
- MIR186 (microRNA 186)
- SNORD119 (small nucleolar RNA, C/D box 119)
- DYRK1B (dual specificity tyrosine phosphorylation regulated kinase 1B)
